# oxoglutarate dehydrogenase (succinyl-transferring) activity

Organism: Candida albicans SC5314
Source: Gene Ontology annotations
Aspect: molecular function
Evidence codes: IBA biological aspect of ancestor; IEA electronic annotation

Catalysis of the reaction: N(6)-[(R)-lipoyl]-L-lysyl-[dihydrolipoyllysine-residue succinyltransferase] + 2-oxoglutarate + H+ = N(6)-[(R)-S(8)-succinyldihydrolipoyl]-L-lysyl-[dihydrolipoyllysine-residue succinyltransferase] + CO2.

Genes annotated directly (1):
- KGD1 (alpha-ketoglutarate dehydrogenase): enables, IEA; IBA

Identifier: GO:0004591
Synonyms: oxoglutarate dehydrogenase (lipoamide) activity
Parent terms: is a oxidoreductase activity, acting on the aldehyde or oxo group of donors, disulfide as acceptor
